# central nervous system (part 4 of 8)

Organism: Mus musculus
Source: Alliance of Genome Resources curated wild-type expression
Aspect: anatomical structure
Further genes annotated only to more specific terms: 8210

Genes expressed here, continued:
- Csnk2a2: (TS22, RNA in situ) PMID:14681479
- Galnt13: (TS22, RNA in situ) PMID:14681479
- Sod1: (TS20, RNA in situ) PMID:17786570; (TS19, RNA in situ) PMID:17786570; 5 more
- Trip6: (TS17, RNA in situ) PMID:15618518
- Bmal1: (TS17, RNA in situ) PMID:15618518
- Tomm6: (TS17, RNA in situ) PMID:15618518; (TS21, RNA in situ) PMID:15618518
- Trhr (thyrotropin releasing hormone receptor): (TS22, RNA in situ) PMID:14681479
- Hkdc1: (TS22, RNA in situ) PMID:14681479
- Alg3: (TS22, RNA in situ) PMID:14681479; (TS28, RNA in situ) PMID:15226823
- Zfp521: (TS21, RNA in situ) PMID:15618518; (TS17, RNA in situ) PMID:15618518; 1 more
- Tlcd3b: (TS24, RNA in situ) PMID:15226823; (TS28, RNA in situ) PMID:15226823
- E2f2: (TS21, RNA in situ) PMID:15618518; (TS17, RNA in situ) PMID:15618518
- Adcy3: (TS22, RNA in situ) PMID:14681479
- Nhlh1: (TS27, RNA in situ) PMID:15618518; (TS28, RNA in situ) PMID:15226823; 4 more
- Brap: (TS21, RNA in situ) PMID:15618518; (TS17, RNA in situ) PMID:15618518
- Mboat1 (membrane bound O-acyltransferase domain containing 1): (TS22, RNA in situ) PMID:14681479
- Phf2: (TS22, RNA in situ) PMID:14681479; (TS17, RNA in situ) PMID:15618518; 1 more
- Mir9-3: (TS19, RNA in situ) PMID:23134481
- Runx2: (TS17, RNA in situ) PMID:15618518; (TS22, RNA in situ) PMID:14681479
- Creb3l1: (TS16, RNA in situ) PMID:15618518; (TS17, RNA in situ) PMID:15618518
- Pi4k2a: (TS22, RNA in situ) PMID:14681479
- Pik3c2g: (TS24, RNA in situ) PMID:15226823
- Ca1: (TS22, RNA in situ) PMID:14681479
- Ldha (lactate dehydrogenase A): (TS22, RNA in situ) PMID:14681479
- Atp5f1c: (TS22, RNA in situ) PMID:14681479
- Nr0b2: (TS17, RNA in situ) PMID:15618518; (TS27, RNA in situ) PMID:15618518; 1 more
- Isl1: (TS27, RNA in situ) PMID:15618518; (TS17, RNA in situ) PMID:15618518; 3 more
- Gal: (TS21, immunohistochemistry) PMID:15253936
- Tcf7l2: (TS21, RNA in situ) PMID:15618518; (TS22, RNA in situ) PMID:14681479; 1 more
- Stk11: (TS25, RNA in situ) PMID:10381580; (TS23, RNA in situ) PMID:10381580
- Foxc1: (TS17, RNA in situ) PMID:15618518; (TS18, RNA in situ) PMID:15618518
- Chek2: (TS18, RNA in situ) PMID:15618518; (TS17, RNA in situ) PMID:15618518
- Tead4: (TS17, RNA in situ) PMID:15618518; (TS21, RNA in situ) PMID:15618518
- Olig2: (TS20, RNA in situ) PMID:15939374; (TS21, RNA in situ) PMID:15618518; 3 more
- Trim47: (TS17, RNA in situ) PMID:15618518
- Dhdh: (TS22, RNA in situ) PMID:14681479
- Hnf4a: (TS22, RNA in situ) PMID:14681479; (TS17, RNA in situ) PMID:15618518
- Slc39a3: (TS22, RNA in situ) PMID:14681479
- D17H6S56E-5: (TS17, RNA in situ) PMID:15618518; (TS16, RNA in situ) PMID:15618518
- Tgif1: (TS17, RNA in situ) PMID:15618518; (TS16, RNA in situ) PMID:15618518; 1 more
- Slit1: (TS24, RNA in situ) PMID:15226823
- Arid2: (TS17, RNA in situ) PMID:15618518
- Msx3: (TS21, RNA in situ) PMID:15618518
- Sema3a: (TS22, RNA in situ) PMID:14681479
- Pfkfb4 (6-phosphofructo-2-kinase/fructose-2,6-biphosphatase 4): (TS22, RNA in situ) PMID:14681479
- Pcgf3: (TS21, RNA in situ) PMID:15618518; (TS17, RNA in situ) PMID:15618518
- Preb: (TS17, RNA in situ) PMID:15618518; (TS21, RNA in situ) PMID:15618518; 1 more
- Sall4 (spalt like transcription factor 4): (TS17, RNA in situ) PMID:26238476
- Ccm2: (TS17, RNA in situ) PMID:16455310
- Zmym5 (zinc finger, MYM-type 5): (TS18, RNA in situ) PMID:15618518; (TS17, RNA in situ) PMID:15618518
- Uchl1: (TS22, RNA in situ) PMID:14681479; (TS20, RNA in situ) PMID:7600671; 2 more
- Hk2: (TS22, RNA in situ) PMID:14681479
- Ca3: (TS22, RNA in situ) PMID:14681479
- Ryk: (TS22, RNA in situ) PMID:14681479
- Eci2: (TS22, RNA in situ) PMID:14681479
- Leprot: (TS28, RNA in situ) PMID:15226823
- Acadsb: (TS22, RNA in situ) PMID:14681479
- Stard7: (TS24, RNA in situ) PMID:15226823; (TS28, RNA in situ) PMID:15226823
- Rara (retinoic acid receptor, alpha): (TS20, RNA in situ) PMID:1966045; (TS27, RNA in situ) PMID:15618518; 2 more
- Rec8 (REC8 meiotic recombination protein): (TS22, RNA in situ) PMID:14681479
- Zswim8: (TS24, RNA in situ) PMID:15226823
- Ndufa6: (TS22, RNA in situ) PMID:14681479
- Slc35b2: (TS28, RNA in situ) PMID:15226823
- Srd5a3: (TS20, knock-in reporter) PMID:20637498; (TS17, knock-in reporter) PMID:20637498
- Slc20a1: (TS22, RNA in situ) PMID:14681479
- Zfp787: (TS17, RNA in situ) PMID:15618518
- Ahrr: (TS17, RNA in situ) PMID:15618518; (TS16, RNA in situ) PMID:15618518
- Meg3: (TS15, RNA in situ) PMID:9626496; (TS22, RNA in situ) PMID:9626496; 4 more
- Nppc (natriuretic peptide type C): (TS17, RNA in situ) PMID:15196958
- Nkx2-9: (TS21, RNA in situ) PMID:15618518
- Zfp148: (TS17, RNA in situ) PMID:15618518
- Pcdh17: (TS22, RNA in situ) PMID:14681479
- Mir9-1: (TS19, RNA in situ) PMID:23134481
- Btf3: (TS27, RNA in situ) PMID:15618518; (TS17, RNA in situ) PMID:15618518; 2 more
- Ctcf: (TS21, RNA in situ) PMID:15618518; (TS18, RNA in situ) PMID:15618518; 2 more
- Atxn7 (ataxin 7): (TS23, immunohistochemistry) PMID:12039035; (TS19, immunohistochemistry) PMID:12039035; 2 more
- Ctnnd2: (TS23, RNA in situ) PMID:9342840
- Ppat: (TS22, RNA in situ) PMID:14681479
- Pnn: (TS19, RNA in situ) PMID:16427813; (TS17, RNA in situ) PMID:16427813; 1 more
- Foxp2: (TS18, RNA in situ) PMID:15618518; (TS27, RNA in situ) PMID:15618518; 2 more
- Me2: (TS22, RNA in situ) PMID:14681479
- Tenm2: (TS22, RNA in situ) PMID:14681479
- Zfp59: (TS21, RNA in situ) PMID:15618518; (TS17, RNA in situ) PMID:15618518; 1 more
- Rack1: (TS27, RNA in situ) PMID:14651920; (TS21, RNA in situ) PMID:14651920; 1 more
- Sgk3 (serum/glucocorticoid regulated kinase 3): (TS22, RNA in situ) PMID:14681479
- Pygo1 (pygopus 1): (TS27, RNA in situ) PMID:15618518; (TS17, RNA in situ) PMID:15618518; 1 more
- Pnpo: (TS22, RNA in situ) PMID:14681479
- Chodl (chondrolectin): (TS22, RNA in situ) PMID:14681479
- Vhl: (TS21, RNA in situ) PMID:8521303
- Prdm5: (TS16, RNA in situ) PMID:15618518; (TS17, RNA in situ) PMID:15618518
- Polr2e: (TS22, RNA in situ) PMID:14681479
- Abcd2: (TS22, RNA in situ) PMID:14681479
- Hoxa3: (TS27, RNA in situ) PMID:15618518; (TS21, RNA in situ) PMID:15618518; 2 more
- Pcgf1: (TS18, RNA in situ) PMID:15618518; (TS17, RNA in situ) PMID:15618518
- Gch1: (TS22, RNA in situ) PMID:14681479
- Atp6v0b: (TS22, RNA in situ) PMID:14681479
- Hoxa13: (TS18, RNA in situ) PMID:15618518; (TS21, RNA in situ) PMID:15618518; 1 more
- Tgif2: (TS21, RNA in situ) PMID:15618518; (TS22, RNA in situ) PMID:14681479
- Impa1: (TS22, RNA in situ) PMID:14681479
- Ing2: (TS17, RNA in situ) PMID:15618518
- Fech: (TS22, RNA in situ) PMID:14681479
- Ugt1a7c: (TS22, RNA in situ) PMID:14681479
- Hhip: (TS17, RNA in situ) PMID:26238476
- Pold3: (TS22, RNA in situ) PMID:14681479
- Bcat1: (TS22, RNA in situ) PMID:14681479
- Hsd3b1: (TS22, RNA in situ) PMID:14681479
- Nfix: (TS22, RNA in situ) PMID:14681479; (TS17, RNA in situ) PMID:15618518; 2 more
- Nt5c3: (TS22, RNA in situ) PMID:14681479
- Wnt11: (TS28, RNA in situ) PMID:15226823; (TS22, RNA in situ) PMID:14681479
- Adcy4: (TS22, RNA in situ) PMID:14681479
- Zfp329: (TS17, RNA in situ) PMID:15618518
- Phf14: (TS16, RNA in situ) PMID:15618518; (TS17, RNA in situ) PMID:15618518
- Itpa: (TS22, RNA in situ) PMID:14681479
- Map2k1: (TS22, RNA in situ) PMID:14681479
- Otub1: (TS21, RNA in situ) PMID:15618518; (TS17, RNA in situ) PMID:15618518; 1 more
- Zfp92: (TS17, RNA in situ) PMID:15618518; (TS18, RNA in situ) PMID:15618518
- Ogdh: (TS22, RNA in situ) PMID:14681479
- Nf2: (TS22, RNA in situ) PMID:14681479; (TS21, RNA in situ) PMID:8930405
- Phyhipl: (TS24, RNA in situ) PMID:15226823; (TS28, RNA in situ) PMID:15226823
- Zeb1: (TS23, RNA in situ) PMID:21267068; (TS17, RNA in situ) PMID:15618518
- Tnni3: (TS22, RNA in situ) PMID:14681479
- Nfkb1: (TS22, RNA in situ) PMID:14681479; (TS27, RNA in situ) PMID:15618518; 2 more
- Ampd2: (TS22, RNA in situ) PMID:14681479
- Adam19: (TS24, RNA in situ) PMID:9622634
- Trim24: (TS18, RNA in situ) PMID:15618518; (TS17, RNA in situ) PMID:15618518; 1 more
- Ca15: (TS22, RNA in situ) PMID:14681479
- Htt: (TS20, RNA in situ) PMID:8528205
- Ano10: (TS20, RNA in situ) PMID:19059364
- Uckl1 (uridine-cytidine kinase 1-like 1): (TS28, RNA in situ) PMID:15226823
- Mbnl2: (TS24, RNA in situ) PMID:15226823
- Ubn2: (TS28, RNA in situ) PMID:15226823
- Zfp46: (TS17, RNA in situ) PMID:15618518
- Lpcat3: (TS22, RNA in situ) PMID:14681479
- Tbr1: (TS28, RNA in situ) PMID:15939374; (TS23, RNA in situ) PMID:15939374; 2 more
- Epcam: (TS22, RNA in situ) PMID:14681479
- Wnt2b: (TS22, RNA in situ) PMID:14681479
- Kcnq3: (TS28, RNA in situ) PMID:15226823
- Slc1a1: (TS22, RNA in situ) PMID:14681479
- Ndufb7 (NADH:ubiquinone oxidoreductase subunit B7): (TS22, RNA in situ) PMID:14681479
- Tm7sf3: (TS22, RNA in situ) PMID:14681479
- Trim60: (TS16, RNA in situ) PMID:15618518; (TS17, RNA in situ) PMID:15618518
- Tcf25: (TS22, RNA in situ) PMID:12107429
- Smarce1: (TS27, RNA in situ) PMID:15618518; (TS21, RNA in situ) PMID:15618518; 2 more
- Pank1 (pantothenate kinase 1): (TS22, RNA in situ) PMID:14681479
- Anapc11: (TS16, RNA in situ) PMID:15618518; (TS21, RNA in situ) PMID:15618518
- Nmt1: (TS21, knock-in reporter) PMID:15753093
- Retreg1: (TS22, RNA in situ) PMID:19838196
- Abat: (TS22, RNA in situ) PMID:14681479
- Tox4: (TS17, RNA in situ) PMID:15618518; (TS18, RNA in situ) PMID:15618518
- Per1: (TS21, RNA in situ) PMID:15618518; (TS17, RNA in situ) PMID:15618518
- Alg2: (TS22, RNA in situ) PMID:14681479
- Nudc (nudC nuclear distribution protein): (TS22, RNA in situ) PMID:14681479
- Gbp2: (TS22, RNA in situ) PMID:14681479
- Galntl6: (TS22, RNA in situ) PMID:14681479
- Psmd2: (TS28, RNA in situ) PMID:15226823
- Uqcrc1: (TS22, RNA in situ) PMID:14681479
- Celsr3: (TS16, RNA in situ) PMID:11850187
- Adcy9: (TS22, RNA in situ) PMID:14681479
- Pou2af1: (TS21, RNA in situ) PMID:15618518; (TS17, RNA in situ) PMID:15618518
- Rnf7: (TS18, RNA in situ) PMID:15618518; (TS17, RNA in situ) PMID:15618518
- Leng8: (TS24, RNA in situ) PMID:15226823
- Ugp2: (TS22, RNA in situ) PMID:14681479
- Acad8: (TS22, RNA in situ) PMID:14681479
- Aggf1: (TS16, RNA in situ) PMID:15618518; (TS17, RNA in situ) PMID:15618518
- Sox7: (TS18, RNA in situ) PMID:15618518; (TS21, RNA in situ) PMID:15618518; 1 more
- Scd1: (TS22, RNA in situ) PMID:14681479
- Pomc: (TS20, RNA in situ) PMID:29316344; (TS22, RNA in situ) PMID:14681479
- Tead3: (TS17, RNA in situ) PMID:15618518; (TS21, RNA in situ) PMID:15618518
- Sap30 (Sin3A associated protein 30): (TS17, RNA in situ) PMID:26238476
- Mettl2: (TS22, RNA in situ) PMID:14681479
- Ppp2ca (protein phosphatase 2 (formerly 2A), catalytic subunit, alpha isoform): (TS22, RNA in situ) PMID:14681479
- Trim8: (TS16, RNA in situ) PMID:15618518; (TS17, RNA in situ) PMID:15618518
- Trim45: (TS17, RNA in situ) PMID:15618518; (TS21, RNA in situ) PMID:15618518
- Syncrip: (TS22, RNA in situ) PMID:14681479
- Rsf1: (TS27, RNA in situ) PMID:15618518; (TS16, RNA in situ) PMID:15618518; 2 more
- Ing4: (TS17, RNA in situ) PMID:15618518; (TS16, RNA in situ) PMID:15618518
- Dtx1: (TS17, RNA in situ) PMID:11731257; (TS22, RNA in situ) PMID:14681479
- Zfp746: (TS17, RNA in situ) PMID:15618518
- Rnaset2a: (TS22, RNA in situ) PMID:14681479
- Dio3: (TS22, RNA in situ) PMID:14681479
- Rnf34 (ring finger protein 34): (TS17, RNA in situ) PMID:15618518; (TS21, RNA in situ) PMID:15618518; 1 more
- Marcks: (TS14, immunohistochemistry) PMID:30655546
- Mast1: (TS28, RNA in situ) PMID:15226823
- Smad2: (TS17, RNA in situ) PMID:15618518; (TS21, RNA in situ) PMID:15618518
- Zfp668: (TS27, RNA in situ) PMID:15618518; (TS18, RNA in situ) PMID:15618518; 1 more
- Bmpr1a: (TS22, RNA in situ) PMID:14681479
- Mrps25: (TS18, RNA in situ) PMID:15618518; (TS17, RNA in situ) PMID:15618518
- Gss: (TS22, RNA in situ) PMID:14681479
- Cyp4f14: (TS22, RNA in situ) PMID:14681479
- Zfp451: (TS17, RNA in situ) PMID:15618518
- Zdhhc6: (TS17, RNA in situ) PMID:15618518; (TS16, RNA in situ) PMID:15618518
- Pold1: (TS22, RNA in situ) PMID:14681479
- Zfp503: (TS22, RNA in situ) PMID:14681479
- Ptpn1: (TS21, RT-PCR) PMID:7804149
- Frzb: (TS22, RNA in situ) PMID:14681479
- Rdh13: (TS22, RNA in situ) PMID:14681479
- Snx30: (TS22, RNA in situ) PMID:14681479
- Mmp28: (TS23, immunohistochemistry) PMID:17823957
- Hsf1: (TS17, RNA in situ) PMID:15618518
- Slc4a3: (TS22, RNA in situ) PMID:14681479
- Zfp809: (TS17, RNA in situ) PMID:15618518
- Igf2: (TS22, RNA in situ) PMID:14681479
- Echdc2: (TS22, RNA in situ) PMID:14681479
- Plcb3: (TS22, RNA in situ) PMID:14681479
- Slc41a1: (TS22, RNA in situ) PMID:14681479
- Slc31a1: (TS22, RNA in situ) PMID:14681479
- Aldh1a2: (TS17, RNA in situ) PMID:26238476; (TS22, RNA in situ) PMID:14681479
- Zfp382: (TS17, RNA in situ) PMID:15618518
- Gphn (gephyrin): (TS28, RNA in situ) PMID:15226823; (TS24, RNA in situ) PMID:15226823
- Fgf3: (TS28, RNA in situ) PMID:15226823; (TS15, knock-in reporter) PMID:8223243; 1 more
- Zfp40: (TS17, RNA in situ) PMID:8432396; (TS17, RNA in situ) PMID:15618518
- AI426330: (TS24, RNA in situ) PMID:15226823
- Zfand4: (TS17, RNA in situ) PMID:15618518; (TS18, RNA in situ) PMID:15618518
- Sorcs1 (sortilin-related VPS10 domain containing receptor 1): (TS26, RNA in situ) PMID:18315530; (TS20, RNA in situ) PMID:11201086
- Son: (TS22, RNA in situ) PMID:14681479
- Sema4d (sema domain, immunoglobulin domain (Ig), transmembrane domain (TM) and short cytoplasmic domain, (semaphorin) 4D): (TS22, RNA in situ) PMID:8969198
- Plagl1: (TS17, RNA in situ) PMID:16193498; (TS15, RNA in situ) PMID:16193498
- Mefv: (TS17, RNA in situ) PMID:15618518; (TS18, RNA in situ) PMID:15618518
- Cntnap5c: (TS23, RNA in situ) PMID:18949514
- Calcb (calcitonin-related polypeptide, beta): (TS22, RNA in situ) PMID:14681479
- Dusp16: (TS22, RNA in situ) PMID:14681479
- Clock: (TS17, RNA in situ) PMID:15618518; (TS22, RNA in situ) PMID:14681479
- Cpa3: (TS28, RNA in situ) PMID:15226823
- Rraga: (TS28, RNA in situ) PMID:15226823
- Tfap2d: (TS27, RNA in situ) PMID:15618518; (TS21, RNA in situ) PMID:15618518
- Atp6v1f: (TS22, RNA in situ) PMID:14681479
- Sfrp1: (TS22, RNA in situ) PMID:14681479; (TS15, knock-in reporter) PMID:18371946
- Pcgf5 (polycomb group ring finger 5): (TS17, RNA in situ) PMID:15618518; (TS16, RNA in situ) PMID:15618518
- Slc45a3: (TS22, RNA in situ) PMID:14681479
- Zfp292: (TS18, RNA in situ) PMID:15618518; (TS17, RNA in situ) PMID:15618518
- Zfp563: (TS17, RNA in situ) PMID:15618518
- Mrpl24: (TS17, RNA in situ) PMID:15618518; (TS18, RNA in situ) PMID:15618518
- Rian: (TS23, RNA in situ) PMID:21855964
- Zfp830: (TS16, RNA in situ) PMID:15618518; (TS17, RNA in situ) PMID:15618518
- Upk3a: (TS20, RNA in situ) PMID:25389758
- Hs6st3: (TS22, RNA in situ) PMID:14681479
- Nefl: (TS23, RNA in situ) PMID:7720210
- Hoxb6: (TS21, RNA in situ) PMID:15618518; (TS15, RNA in situ) PMID:8770553; 2 more
- Mcf2l: (TS28, RNA in situ) PMID:15226823; (TS24, RNA in situ) PMID:15226823
- Grhl2: (TS17, RNA in situ) PMID:15618518
- Ngf: (TS19, immunohistochemistry) PMID:8907554; (TS17, immunohistochemistry) PMID:8907554
- Skic8: (TS28, RNA in situ) PMID:15226823
- Tmod3: (TS22, RNA in situ) PMID:14681479
- Slc22a17: (TS22, RNA in situ) PMID:14681479
- Zhx1: (TS17, RNA in situ) PMID:15618518
- Ralgds: (TS28, RNA in situ) PMID:15226823
- Lingo1: (TS17, RNA in situ) PMID:18848646
- Polr2g: (TS22, RNA in situ) PMID:14681479
- Kif3a: (TS22, RNA in situ) PMID:11331403; (TS20, RNA in situ) PMID:11331403; 1 more
- Armcx3: (TS17, RNA in situ) PMID:22569362
- Kdm4c: (TS17, RNA in situ) PMID:15618518
- Zfp536: (TS21, RNA in situ) PMID:15618518; (TS17, RNA in situ) PMID:15618518; 1 more
- Pkd1: (TS25, RNA in situ) PMID:10213389
- Dnajc8: (TS28, RNA in situ) PMID:15226823
- Sin3b: (TS17, RNA in situ) PMID:15618518; (TS21, RNA in situ) PMID:15618518; 3 more
- Spi1: (TS17, RNA in situ) PMID:15618518; (TS18, RNA in situ) PMID:15618518; 1 more
- Pax6: (TS17, RNA in situ) PMID:15649475; (TS27, RNA in situ) PMID:15618518; 6 more
- Slc27a4: (TS22, RNA in situ) PMID:14681479
- Calm2: (TS22, RNA in situ) PMID:14681479
- Cda: (TS22, RNA in situ) PMID:14681479
- Igsf21: (TS28, RNA in situ) PMID:15226823; (TS24, RNA in situ) PMID:15226823
- Bche: (TS22, RNA in situ) PMID:14681479
- Acly: (TS22, RNA in situ) PMID:14681479
- Sparcl1: (TS23, RNA in situ) PMID:10611244; (TS20, RNA in situ) PMID:9199668; 1 more
- Septin5: (TS22, RNA in situ) PMID:14681479
- Glyr1: (TS28, RNA in situ) PMID:15226823
- Lpin2: (TS28, RNA in situ) PMID:15226823; (TS24, RNA in situ) PMID:15226823
- Gsta13: (TS22, RNA in situ) PMID:14681479
- Scrt1: (TS17, RNA in situ) PMID:15618518; (TS28, RNA in situ) PMID:11274425
- Taf3: (TS17, RNA in situ) PMID:15618518; (TS22, RNA in situ) PMID:14681479
- Psd (pleckstrin and Sec7 domain containing): (TS21, RNA in situ) PMID:16707115; (TS26, RNA in situ) PMID:16707115
- Gpr85: (TS26, RNA in situ) PMID:15018813; (TS19, RNA in situ) PMID:15018813; 5 more
- Ptdss1: (TS22, RNA in situ) PMID:14681479
- Ndufb3: (TS22, RNA in situ) PMID:14681479
- Gstm7: (TS22, RNA in situ) PMID:14681479
- Mettl6: (TS22, RNA in situ) PMID:14681479
- Slc22a13: (TS22, RNA in situ) PMID:14681479
- Bcl6 (B cell leukemia/lymphoma 6): (TS27, RNA in situ) PMID:15618518; (TS17, RNA in situ) PMID:15618518; 1 more
- Zfp689: (TS17, RNA in situ) PMID:15618518
- Ccnl2: (TS22, RNA in situ) PMID:14681479
- Actc1: (TS22, RNA in situ) PMID:14681479
- Plagl2: (TS21, RNA in situ) PMID:15618518; (TS17, RNA in situ) PMID:15618518; 1 more
- Tcf15: (TS28, RNA in situ) PMID:15226823
- Ptprm: (TS22, RNA in situ) PMID:14681479
- Galnt3: (TS22, RNA in situ) PMID:14681479
- Mynn: (TS17, RNA in situ) PMID:15618518
- Hivep3: (TS17, RNA in situ) PMID:15618518
- Pmel: (TS22, RNA in situ) PMID:14681479
- Pitx3: (TS22, RNA in situ) PMID:14681479
- Gata6 (GATA binding protein 6): (TS17, RNA in situ) PMID:15618518
- Piwil1: (TS17, RNA in situ) PMID:15618518
- Tph2: (TS22, RNA in situ) PMID:14681479
- Tmem132c: (TS17, RNA in situ) PMID:35690356
- Zfp296 (zinc finger protein 296): (TS17, RNA in situ) PMID:15618518; (TS16, RNA in situ) PMID:15618518
- Lrrc4: (TS17, RNA in situ) PMID:18848646
- Gata2: (TS22, RNA in situ) PMID:14681479; (TS27, RNA in situ) PMID:15618518; 1 more
- Mark3: (TS28, RNA in situ) PMID:15226823
- Dbx1: (TS21, RNA in situ) PMID:15618518; (TS27, RNA in situ) PMID:15618518
- Mcrs1: (TS17, RNA in situ) PMID:15618518
- Cox5a: (TS22, RNA in situ) PMID:14681479
- Zfp57: (TS17, RNA in situ) PMID:15618518; (TS21, RNA in situ) PMID:15618518; 1 more
- Cpt1c: (TS22, RNA in situ) PMID:14681479
- Adsl: (TS22, RNA in situ) PMID:14681479
- Pafah2: (TS22, RNA in situ) PMID:14681479
- Batf2: (TS23, RNA in situ) PMID:21267068
- Hmgn1: (TS22, RNA in situ) PMID:14681479; (TS17, RNA in situ) PMID:15618518; 1 more
- Tspan5: (TS16, RNA in situ) PMID:11472858; (TS21, RNA in situ) PMID:11472858
- Sv2a (synaptic vesicle glycoprotein 2a): (TS22, RNA in situ) PMID:14681479
- Vtn (vitronectin): (TS24, RNA in situ) PMID:15226823; (TS28, RNA in situ) PMID:15226823
- Cops3: (TS17, RNA in situ) PMID:15618518; (TS18, RNA in situ) PMID:15618518
- Top3a: (TS17, RNA in situ) PMID:15618518
- Lrrc3: (TS22, RNA in situ) PMID:14681479
- Lamc1: (TS22, RNA in situ) PMID:14681479
- Plk2: (TS22, RNA in situ) PMID:14681479
- Mertk (MER proto-oncogene tyrosine kinase): (TS28, RNA in situ) PMID:15226823
- Usp2: (TS28, RNA in situ) PMID:15226823
- Ret: (TS27, RNA in situ) PMID:15618518; (TS21, RNA in situ) PMID:15618518
- Zdhhc1: (TS18, RNA in situ) PMID:15618518; (TS17, RNA in situ) PMID:15618518
- Clip3 (CAP-GLY domain containing linker protein 3): (TS28, RNA in situ) PMID:15226823
- Tbx2: (TS21, RNA in situ) PMID:15618518; (TS24, RNA in situ) PMID:15226823
- Zfp112: (TS16, RNA in situ) PMID:15618518; (TS17, RNA in situ) PMID:15618518
- Mzf1: (TS17, RNA in situ) PMID:15618518; (TS18, RNA in situ) PMID:15618518
- Rora: (TS27, RNA in situ) PMID:15618518; (TS21, RNA in situ) PMID:15618518; 1 more
- Supt5: (TS17, RNA in situ) PMID:15618518; (TS27, RNA in situ) PMID:15618518
- Prim2: (TS22, RNA in situ) PMID:14681479
- Zpr1: (TS17, RNA in situ) PMID:15618518
- Zkscan5: (TS21, RNA in situ) PMID:15618518; (TS17, RNA in situ) PMID:15618518
- Hsd17b4: (TS22, RNA in situ) PMID:14681479
- Vax1: (TS27, RNA in situ) PMID:15618518; (TS21, RNA in situ) PMID:15618518; 1 more
- Dner (delta/notch-like EGF repeat containing): (TS22, RNA in situ) PMID:11950833
- Inpp5a (inositol polyphosphate-5-phosphatase A): (TS22, RNA in situ) PMID:14681479
- Sim2: (TS22, RNA in situ) PMID:14681479
- Dusp14: (TS22, RNA in situ) PMID:14681479
- Map3k12: (TS22, immunohistochemistry) PMID:15749080; (TS22, RNA in situ) PMID:14681479
- Mcee: (TS22, RNA in situ) PMID:14681479
- Lcorl: (TS28, RNA in situ) PMID:15226823
- Elk4: (TS27, RNA in situ) PMID:15618518; (TS17, RNA in situ) PMID:15618518; 3 more
- Gsc: (TS22, RNA in situ) PMID:14681479
- Zkscan16: (TS18, RNA in situ) PMID:15618518; (TS17, RNA in situ) PMID:15618518
- Ca10: (TS22, RNA in situ) PMID:14681479; (TS22, RNA in situ) PMID:17626619
- Eno1 (enolase 1, alpha non-neuron): (TS22, RNA in situ) PMID:14681479; (TS28, RNA in situ) PMID:15226823
- Chrnb4: (TS22, RNA in situ) PMID:14681479
- Mboat7: (TS22, RNA in situ) PMID:14681479
- Nyap1: (TS23, RNA in situ) PMID:21267068
- Wdr83: (TS20, immunohistochemistry) PMID:37509073
- B3gnt3 (UDP-GlcNAc:betaGal beta-1,3-N-acetylglucosaminyltransferase 3): (TS22, RNA in situ) PMID:14681479
- Plcl2: (TS22, RNA in situ) PMID:14681479
- Nfs1: (TS22, RNA in situ) PMID:14681479
- Npy (neuropeptide Y): (TS24, RNA in situ) PMID:15226823
- Smoc2: (TS22, RNA in situ) PMID:22152679
- Stat1: (TS21, RNA in situ) PMID:15618518; (TS17, RNA in situ) PMID:15618518; 1 more
- Ptges: (TS22, RNA in situ) PMID:14681479
- Rad54b: (TS22, RNA in situ) PMID:14681479
- Twf2: (TS22, RNA in situ) PMID:14681479
- Shh: (TS23, immunohistochemistry) PMID:7671817; (TS16, RNA in situ) PMID:8575293; 9 more
- Pfkl: (TS22, RNA in situ) PMID:14681479
- Ctps2: (TS22, RNA in situ) PMID:14681479
- Tubb4a: (TS22, RNA in situ) PMID:14681479
- Ina: (TS23, RNA in situ) PMID:7720210
- Bmp4: (TS17, RNA in situ) PMID:26238476; (TS22, RNA in situ) PMID:14681479
- Tmub2: (TS28, RNA in situ) PMID:15226823
- Bacc1: (TS28, RNA in situ) PMID:15226823
- Zbtb24: (TS17, RNA in situ) PMID:15618518
- Pclaf: (TS17, RNA in situ) PMID:16815099
- Fhl3 (four and a half LIM domains 3): (TS17, RNA in situ) PMID:15618518
- Heyl: (TS27, RNA in situ) PMID:15618518; (TS16, RNA in situ) PMID:15618518; 1 more
- Cops4: (TS18, RNA in situ) PMID:15618518; (TS17, RNA in situ) PMID:15618518
- Rfc1: (TS27, RNA in situ) PMID:15618518; (TS21, RNA in situ) PMID:15618518; 1 more
- Plcg2: (TS22, RNA in situ) PMID:14681479
- Ewsr1 (Ewing sarcoma breakpoint region 1): (TS18, RNA in situ) PMID:15618518; (TS17, RNA in situ) PMID:15618518
- Zbbx: (TS17, RNA in situ) PMID:15618518; (TS18, RNA in situ) PMID:15618518
- Tfcp2: (TS18, RNA in situ) PMID:15618518; (TS16, RNA in situ) PMID:15618518
- Hmgb2: (TS16, RNA in situ) PMID:15618518; (TS21, RNA in situ) PMID:15618518; 3 more
- Phb2: (TS22, RNA in situ) PMID:14681479
- Sod3: (TS22, RNA in situ) PMID:14681479
- Chmp4b: (TS17, immunohistochemistry) PMID:37573008; (TS15, immunohistochemistry) PMID:37573008
- Dlst: (TS22, RNA in situ) PMID:14681479
- Dpysl2: (TS22, RNA in situ) PMID:14681479; (TS24, immunohistochemistry) PMID:9555025
- Phactr2: (TS24, RNA in situ) PMID:22766235
- Taldo1: (TS22, RNA in situ) PMID:14681479
- Bud31: (TS18, RNA in situ) PMID:15618518; (TS17, RNA in situ) PMID:15618518
- Ext2: (TS22, RNA in situ) PMID:14681479
- Nes (nestin): (TS24, RNA in situ) PMID:15226823; (TS23, immunohistochemistry) PMID:7720210
- Dusp1: (TS22, RNA in situ) PMID:14681479
- Aif1: (TS20, immunohistochemistry) PMID:18680569; (TS17, immunohistochemistry) PMID:40934928; 3 more
- Wnt7b: (TS22, RNA in situ) PMID:14681479
- Cfap410: (TS22, RNA in situ) PMID:14681479
- Acot3: (TS22, RNA in situ) PMID:14681479
- Uqcr10: (TS22, RNA in situ) PMID:14681479
- Prkacb: (TS22, RNA in situ) PMID:14681479
- Tsc22d3: (TS17, RNA in situ) PMID:15618518; (TS27, RNA in situ) PMID:15618518; 1 more
- Sucla2: (TS22, RNA in situ) PMID:17626619; (TS22, RNA in situ) PMID:14681479
- Plk1: (TS22, RNA in situ) PMID:14681479
- Map3k5: (TS22, RNA in situ) PMID:14681479
- Zfpm1: (TS22, RNA in situ) PMID:14681479
- Pkdcc: (TS17, RNA in situ) PMID:26238476
- Irx2: (TS18, RNA in situ) PMID:15618518; (TS22, RNA in situ) PMID:14681479; 1 more
- Mrtfb (myocardin related transcription factor B): (TS17, RNA in situ) PMID:15618518
- B3gnt5: (TS22, RNA in situ) PMID:14681479
- Cox8a: (TS22, RNA in situ) PMID:14681479
- Pole2: (TS22, RNA in situ) PMID:14681479
- Kmt2d: (TS22, RNA in situ) PMID:14681479
- Bmp6: (TS17, RNA in situ) PMID:1893873; (TS28, RNA in situ) PMID:2481605; 1 more
- Champ1 (chromosome alignment maintaining phosphoprotein 1): (TS18, RNA in situ) PMID:15618518; (TS17, RNA in situ) PMID:15618518
- Pgam2: (TS22, RNA in situ) PMID:14681479
- Eif4h: (TS18, RNA in situ) PMID:15618518; (TS17, RNA in situ) PMID:15618518
- Lztr1: (TS22, RNA in situ) PMID:14681479; (TS17, RNA in situ) PMID:15618518
- Negr1: (TS21, RNA in situ) PMID:39349721; (TS20, RNA in situ) PMID:39349721; 1 more
- Uhrf2: (TS16, RNA in situ) PMID:15618518; (TS21, RNA in situ) PMID:15618518; 1 more
- Slit2: (TS28, RNA in situ) PMID:15226823; (TS22, RNA in situ) PMID:14681479
- Kmt2e: (TS22, RNA in situ) PMID:14681479
- Nt5c2: (TS22, RNA in situ) PMID:14681479
- Cygb: (TS28, RNA in situ) PMID:15226823
- Hs3st2 (heparan sulfate (glucosamine) 3-O-sulfotransferase 2): (TS22, RNA in situ) PMID:14681479
- Tfcp2l1 (transcription factor CP2-like 1): (TS17, RNA in situ) PMID:15618518
- Foxa1 (forkhead box A1): (TS21, RNA in situ) PMID:15618518; (TS16, RNA in situ) PMID:8187630; 2 more
- Zfp87: (TS17, RNA in situ) PMID:15618518; (TS28, RNA in situ) PMID:15226823
- Psmc1: (TS25, RNA in situ) PMID:14651920; (TS21, RNA in situ) PMID:14651920; 1 more
- Sall2: (TS24, RNA in situ) PMID:15226823; (TS21, RNA in situ) PMID:15618518
- Zfp143: (TS17, RNA in situ) PMID:15618518
- P4ha3: (TS22, RNA in situ) PMID:14681479
- C1galt1: (TS22, RNA in situ) PMID:14681479
- Fzd10: (TS14, RNA in situ) PMID:17576136; (TS22, RNA in situ) PMID:14681479; 1 more
- Large1: (TS28, RNA in situ) PMID:15226823
- Zfp623: (TS18, RNA in situ) PMID:15618518; (TS28, RNA in situ) PMID:15226823; 1 more
- Atp6v1g1: (TS22, RNA in situ) PMID:14681479
- Acaca: (TS22, RNA in situ) PMID:14681479
- Mybl2: (TS21, RNA in situ) PMID:15618518; (TS17, RNA in situ) PMID:15618518
- Gcsh: (TS22, RNA in situ) PMID:14681479
- Cdca2: (TS24, RNA in situ) PMID:15226823
- Rnf115: (TS17, RNA in situ) PMID:15618518
- Smarcd1: (TS27, RNA in situ) PMID:15618518; (TS21, RNA in situ) PMID:15618518; 1 more
- Acaa1a: (TS22, RNA in situ) PMID:14681479
- Chrm3 (cholinergic receptor, muscarinic 3, cardiac): (TS22, RNA in situ) PMID:14681479
- Zbtb44 (zinc finger and BTB domain containing 44): (TS16, RNA in situ) PMID:15618518; (TS17, RNA in situ) PMID:15618518
- Nlk: (TS25, RNA in situ) PMID:9817915; (TS20, RNA in situ) PMID:9817915; 1 more
- Sh3rf1: (TS21, RNA in situ) PMID:15618518; (TS17, RNA in situ) PMID:15618518; 1 more
- Pcyt2: (TS22, RNA in situ) PMID:14681479
- Rxrg: (TS27, RNA in situ) PMID:15618518; (TS21, RNA in situ) PMID:15618518; 1 more
- Csrp3 (cysteine and glycine-rich protein 3): (TS17, RNA in situ) PMID:15618518; (TS21, RNA in situ) PMID:15618518
- Ntmt2 (N-terminal Xaa-Pro-Lys N-methyltransferase 2): (TS21, RNA in situ) PMID:39349721; (TS20, RNA in situ) PMID:39349721
- Arhgap5: (TS22, RNA in situ) PMID:14681479
- Eif5a: (TS21, immunohistochemistry) PMID:20458750
- Egr4: (TS16, RNA in situ) PMID:15618518; (TS17, RNA in situ) PMID:15618518; 2 more
- Ctnnb1: (TS15, immunohistochemistry) PMID:10589677; (TS15, immunohistochemistry) PMID:25171888; 1 more
- Nanog: (TS16, RNA in situ) PMID:15618518; (TS17, RNA in situ) PMID:15618518
- Th: (TS22, RNA in situ) PMID:14681479; (TS21, immunohistochemistry) PMID:15253936
- Psmd11 (proteasome (prosome, macropain) 26S subunit, non-ATPase, 11): (TS24, RNA in situ) PMID:15226823
- Nr4a2: (TS17, RNA in situ) PMID:15618518; (TS27, RNA in situ) PMID:15618518; 2 more
- Pisd: (TS28, RNA in situ) PMID:15226823; (TS22, RNA in situ) PMID:14681479
- Zfp385b (zinc finger protein 385B): (TS28, RNA in situ) PMID:15226823
- Peg3: (TS17, RNA in situ) PMID:15618518; (TS18, RNA in situ) PMID:15618518; 2 more
- Ggnbp2 (gametogenetin binding protein 2): (TS18, RNA in situ) PMID:15618518; (TS17, RNA in situ) PMID:15618518; 1 more
- Rrm1: (TS22, RNA in situ) PMID:14681479
- Atxn1: (TS18, RNA in situ) PMID:15618518; (TS17, RNA in situ) PMID:15618518; 1 more
- Npas2: (TS28, RNA in situ) PMID:15226823; (TS16, RNA in situ) PMID:15618518; 1 more
- Zbtb43: (TS16, RNA in situ) PMID:15618518; (TS17, RNA in situ) PMID:15618518
- Chst2: (TS22, RNA in situ) PMID:14681479
- Ets2: (TS17, RNA in situ) PMID:15618518; (TS21, RNA in situ) PMID:15618518
- Sox1: (TS14, immunohistochemistry) PMID:30655546; (TS17, RNA in situ) PMID:12923295; 3 more
- Tmem131l: (TS22, RNA in situ) PMID:14681479
- Vip: (TS22, RNA in situ) PMID:14681479
- Rnu6atac: (TS20, RNA in situ) PMID:25492806; (TS15, RNA in situ) PMID:25492806; 1 more

Identifier: EMAPA:16470
Parent terms: part of nervous system
Child terms with annotated genes: future spinal cord (2704); central nervous system ganglion (3855); tail central nervous system (99); brain (11319); central nervous system nerve (17); spinal cord (6370); meninges (2225); floor plate (432); central nervous system roof plate (1959); central nervous system vascular element (197); ventricular layer (3842); neural plate (500); white matter (379); primitive meninges (11); gray matter (7457); ependyma (133); neuraxis flexure (4); alar plate (5440); basal plate (2795); glia limitans (1)
